# CCAUGUU

Organism: Homo sapiens
Source: miEAA, miRBase Seed family mature

microRNAs (1):
hsa-miR-4716-5p
